# Human papillomavirus 136 regulatory protein (gene: E2)

Organism: Homo sapiens
Source: Enrichr library Virus-Host PPI P-HIPSTer 2020
Set type: human proteins that interact, or are predicted to interact, with a virus or viral protein
Resource: http://phipster.org/

Genes (40):
- WASF1 (WASP family member 1)
- YWHAH (tyrosine 3-monooxygenase/tryptophan 5-monooxygenase activation protein eta)
- DAAM1 (dishevelled associated activator of morphogenesis 1)
- BRDT (bromodomain testis associated)
- EZR (ezrin)
- YWHAZ (tyrosine 3-monooxygenase/tryptophan 5-monooxygenase activation protein zeta)
- ATM (ATM serine/threonine kinase)
- HSP90AA1 (heat shock protein 90 alpha family class A member 1)
- ARHGEF4 (Rho guanine nucleotide exchange factor 4)
- PDE4D (phosphodiesterase 4D)
- SRC (SRC proto-oncogene, non-receptor tyrosine kinase)
- PFAS (phosphoribosylformylglycinamidine synthase)
- YWHAE (tyrosine 3-monooxygenase/tryptophan 5-monooxygenase activation protein epsilon)
- LRRK2 (leucine rich repeat kinase 2)
- FMNL1 (formin like 1)
- FN1 (fibronectin 1)
- TRIB3 (tribbles pseudokinase 3)
- APP (amyloid beta precursor protein)
- STAT3 (signal transducer and activator of transcription 3)
- YWHAG (tyrosine 3-monooxygenase/tryptophan 5-monooxygenase activation protein gamma)
- SRPK2 (SRSF protein kinase 2)
- CSNK2A1 (casein kinase 2 alpha 1)
- YWHAQ (tyrosine 3-monooxygenase/tryptophan 5-monooxygenase activation protein theta)
- VARS1 (valyl-tRNA synthetase 1)
- CDK2 (cyclin dependent kinase 2)
- CD8A (CD8 subunit alpha)
- STAT1 (signal transducer and activator of transcription 1)
- YLPM1 (YLP motif containing 1)
- GSK3B (glycogen synthase kinase 3 beta)
- BAG3 (BAG cochaperone 3)
- ENAH (ENAH actin regulator)
- FASLG (Fas ligand)
- YWHAB (tyrosine 3-monooxygenase/tryptophan 5-monooxygenase activation protein beta)
- GRB2 (growth factor receptor bound protein 2)
- BRD4 (bromodomain containing 4)
- DIAPH1 (diaphanous related formin 1)
- CTNNB1 (catenin beta 1)
- SFN (stratifin)
- ARHGEF11 (Rho guanine nucleotide exchange factor 11)
- EVL (Enah/Vasp-like)
